Organism: Homo sapiens
Source: Enrichr library ENCODE TF ChIP-seq 2015
Set type: target genes near binding peaks of a transcription factor in ChIP experiments
Resource: http://genome.ucsc.edu/ENCODE/downloads.html

Genes (1999):
A2M, AAAS, ABCA7, ABCB4, ABHD4, ABHD8, ACADL, ACER2, ACOT12, ACOT4, ACP2, ACSM4, ACSS3, ACTL6B, ACTMAP, ACTN2, ADAM22, ADAM5, ADAMTS16, ADAMTS18, ADAP2, ADARB2, ADD2, ADGRA1, ADGRE5,
ADGRF2P, ADGRG2, ADGRL4, ADIG, ADIPOQ, ADM2, ADORA2A-AS1, ADRB1, AFAP1-AS1, AFG2A, AGBL3, AGBL4, AGL, AGO1, AGPAT1, AGPS, AGR2, AHCYL1, AK3, AK7, AK9, AKAP5, ALDH5A1, ALDH6A1, ALDH8A1,
ALG1L2, ALG6, ALKBH1, ALKBH2, ALKBH3, ALPK2, AMER2, AMMECR1, AMPD3, ANAPC10, ANK1, ANK2, ANKDD1A, ANKMY2, ANKRD18B, ANKRD26, ANKRD29, ANKRD65, ANKS1B, ANKS4B, ANO3, ANO5, ANXA2P2, ANXA9, AP1B1P1,
AP2B1, AP3M2, AP4S1, APCDD1, APIP, APOBEC4, APOC4, APOC4-APOC2, APOL2, APOL6, APTX, AQP7, ARB2BP, ARFGAP2, ARFGEF3, ARHGAP1, ARHGAP20, ARHGAP24, ARHGAP44, ARHGAP5-AS1, ARHGEF26-AS1, ARHGEF3, ARHGEF38, ARHGEF6, ARHGEF9,
ARID4A, ARIH2, ARK2N, ARL1, ARL6IP1, ARMC3, ARMCX3, ARPP19, ARRDC4, ARSK, ASAH2, ASAH2B, ASB8, ASMT, ASPDH, ATG4C, ATOH7, ATP13A2, ATP13A4, ATP1A1, ATP1A1-AS1, ATP2A3, ATP5MC1, ATP5MC2, ATP6AP2,
ATP6V0A4, ATP6V0CP3, ATP6V0E2, ATP6V1B1, ATP8A2, ATP8B1, ATRNL1, ATXN2, AUTS2, AZGP1, B2M, B3GAT2, B4GALNT2, B4GALNT4, B9D2, BAALC, BABAM1, BAGE, BAGE2, BAGE3, BAGE4, BAGE5, BAK1, BANF2, BATF2,
BBOX1, BBS4, BBS5, BBS9, BCAN, BCCIP, BCL2A1, BDH1, BDH2, BDNF-AS, BEND4, BFSP1, BIK, BMERB1, BMP6, BMP8A, BMP8B, BOLL, BRD1, BRSK2, BSG, BTBD18, BTC, BTF3, BTK,
BTN3A2, BTNL8, BUB1B, BZW2, C10orf88, C10orf95, C14orf39, C15orf62, C16orf89, C1orf216, C1orf87, C1QL2, C1QL4, C1R, C3orf62, C3orf80, C4orf36, C5orf52, C8B, C8orf48, C9orf152, CA11, CA3, CA5BP1, CA8,
CABLES2, CACNA1B, CACNA2D3, CACNB2, CACNB4, CACNG8, CADM3, CALB1, CALHM5, CALU, CALY, CAMTA1, CAND2, CAPN9, CASC16, CASP7, CATSPERZ, CBFA2T3, CBY3, CCDC150, CCDC160, CCDC169, CCDC169-SOHLH2, CCDC17, CCDC178,
CCDC181, CCDC185, CCDC191, CCDC28A, CCDC39, CCDC63, CCDC66, CCDC85B, CCL18, CCN3, CCNB1IP1, CCNL1, CCPG1, CCR8, CCSER1, CCT8, CD22, CD24, CD244, CD4, CD53, CD70, CD79A, CDC27, CDC40,
CDC5L, CDH22, CDK15, CDKAL1, CDKL2, CDKN3, CDYL2, CEACAM5, CEACAM6, CEBPA, CEBPZ, CELF3, CELF5, CEMIP2, CENPP, CENPQ, CENPS, CENPS-CORT, CENPW, CEP152, CEP162, CEP350, CES1, CES3, CES4A,
CFAP161, CFAP210, CFAP299, CFAP43, CFAP53, CFAP69, CFAP74, CFAP95, CFL1P1, CFL2, CFLAR-AS1, CGB7, CH25H, CHAC1, CHDH, CHGB, CHI3L1, CHI3L2, CHL1, CHRNA5, CHRNA9, CHST4, CHST6, CHST8, CIB3,
CIMAP1D, CIMAP3, CIROZ, CISD2, CIT, CLCA2, CLDN10, CLDN17, CLDN4, CLDN7, CLDN8, CLEC12A, CLIC6, CLLU1, CLLU1-AS1, CLPTM1, CLRN1, CLRN1-AS1, CLRN2, CLTRN, CLVS1, CLVS2, CMTR1, CMYA5, CNFN,
CNOT1, CNPY1, CNPY4, CNTN4, CNTN5, CNTN6, CNTNAP2, CNTNAP4, CNTNAP5, COA1, COBL, COCH, COG7, COL23A1, COL25A1, COL26A1, COL4A5, COL4A6, COL5A1, COL6A5, COL9A1, COPB2, COPG1, COPS4, COX16,
COX4I2, COX7C, CPAP, CPNE7, CPQ, CPT1C, CPXM1, CPZ, CR1L, CRH, CRISPLD1, CRKL, CRTAC1, CRX, CRYBG1, CRYBG2, CSDE1, CSNK1E, CSTF2, CSTPP1, CT62, CTDSPL2, CTNNA3, CTNND2, CTRB1,
CTXN2, CTXN3, CWC27, CXCL16, CXCR4, CXXC4, CYB561A3, CYB5B, CYB5R4, CYB5R5, CYP26B1, CYP2A13, CYP2J2, CYP2S1, CYP2U1, CYP4X1, CYP7B1, CYTL1, CZIB, DACH1, DAPL1, DAZAP2, DBF4B, DBP, DBT,
DBX2, DCAF13, DCAF4L1, DCAF8L1, DCP1A, DCST1, DCST2, DCTPP1, DDIT4, DDIT4L, DDN, DDX18, DDX19B, DDX20, DDX25, DDX39B, DDX46, DDX55, DECR1, DEFB126, DEFB132, DHDDS, DHODH, DHRS13, DHRS2,
DHX40, DIABLO, DIRAS1, DIRAS2, DIRAS3, DIS3, DISP1, DIXDC1, DKKL1, DLEU1, DLGAP1-AS1, DMPK, DNAAF10, DNAAF11, DNAAF6, DNAH10, DNAH11, DNAH6, DNAI2, DNAJB11, DNAJB7, DNAJC10, DNAJC25, DNAJC25-GNG10, DNAJC28,
DNAJC6, DNASE1L3, DOC2B, DOC2GP, DPEP1, DPH5, DPY19L2, DPY19L2P4, DPYS, DPYSL3, DRC1, DRD1, DSC1, DTL, DUOX2, DUOXA2, DUS2, DYDC1, DYDC2, DYNC2H1, DYNLRB2, DYNLT3, DYNLT5, E2F4, EBF4,
EBPL, ECT2L, EDC3, EFCAB13, EFCAB7, EFHB, EFR3A, EGFL6, EGR1, EHBP1, EID1, EIF2S1, EIF3IP1, EIF3K, EIF4E3, ELAVL3, ELAVL4, ELMOD2, ELOVL4, ELP2, ENO2, ENO4, ENOX2, ENPEP, ENPP2,
ENPP4, ENTPD4, ENTREP1, ENTREP2, EPB41L4A, EPB41L4A-AS1, EPB41L4A-DT, EPCIP, EPG5, EPHA3, EPHA4, EPHA8, EPHX4, EPOP, EPPIN, EPPIN-WFDC6, EPRS1, EPS8, ERC2, EREG, ERGIC2, ERGIC3, ERLEC1, ERVMER34-1, ESD,
ETS1, EXD2, EXOSC4, FABP7, FADS6, FAM120A2P, FAM124A, FAM153CP, FAM162B, FAM178B, FAM180A, FAM181B, FAM184B, FAM215A, FAM216A, FAM218A, FAM43A, FAM81A, FANCF, FBLN7, FBXL7, FBXO22, FBXO32, FBXO39, FBXO40,
FER1L4, FERRY3, FFAR2, FGF12, FGF4, FHL1, FIG4, FIGNL1, FKBP14, FKBP1B, FKBP5, FKTN, FLJ33534, FLJ40852, FLJ43390, FLNC, FLOT2, FLT3, FLT4, FMO5, FMO6P, FNDC1, FOXA1, FOXA3, FOXN4,
FOXS1, FRA10AC1, FRMD3, FRMPD1, FRY, FSCN2, FSD1L, FSTL5, FTCDNL1, FTO, FUBP3, FUCA1, FUCA2, FUT9, FYRD1, FYTTD1, FZD10, GAB3, GABPB2, GABRA5, GABRQ, GADL1, GAL3ST4, GALC, GALK2,
GALNT6, GALNT8, GALNTL6, GALR1, GAP43, GAPDHS, GAR1, GAREM2, GARIN1B, GAS5, GATA6, GATC, GCA, GCSAM, GDAP1L1, GDAP2, GDPD3, GFI1B, GFM2, GFRA3, GGACT, GGT6, GIMAP7, GIN1, GIP,
GIPR, GJC1, GJC3, GLB1L3, GLDC, GLIPR1, GLRA3, GLRB, GLT8D2, GM2A, GMFB, GMNC, GNA14, GNAL, GNB5, GNG13, GNG8, GNRHR2, GOLM1, GORAB, GORASP2, GOSR1, GOT1, GPAM, GPC5,
GPN3, GPR12, GPR139, GPR151, GPR156, GPR176, GPR27, GPX5, GPX8, GREM1, GREM2, GRHL2, GRIA3, GRIN3A, GRP, GSC2, GSTCD, GSTM4, GSTO1, GSTT1, GUSBP5, GYG2, GYS2, GZMB, H1-0,
H1-10, H1-10-AS1, H2AC17, H2AC2P, H2AC6, H2BC4, H3-3B, H3C1, H3C8, H4C4, H4C6, HAAO, HACD4, HAO2, HAPLN1, HAR1B, HAS1, HAUS5, HBS1L, HCK, HCN2, HCST, HDAC9, HELB, HENMT1,
HEPACAM, HERC6, HEXA, HEXA-AS1, HFM1, HHEX, HIF1AN, HIGD2B, HINT2, HIPK1, HLA-DRB5, HLA-E, HLCS, HMGCLL1, HMGCS2, HMHB1, HNMT, HNRNPA1, HNRNPA1L2, HNRNPA1P10, HOXB6, HPS3, HS6ST3, HSBP1, HSD17B11,
HSD17B6, HSPA5, HTR6, HUNK, HYKK, HYPK, ICA1, ICAM1, IFI35, IFIT3, IFITM2, IFNA14, IFNA16, IFNA2, IFNA22P, IFNA6, IFNAR1, IFNK, IFT70A, IFT74, IFTAP, IGF2BP1, IGFL2, IGFL3, IL10RB,
IL12RB2, IL17D, IL17RB, IL1RAPL1, IL1RN, IL20, IL21R, IL36R, IL6R, IL7, IL7R, INA, INO80B, INO80B-WBP1, INSL4, INTS12, INTS4P1, INTS7, INTU, IPCEF1, IPO5, IQGAP2, IRAK3, IRF8, IRF9,
ISM2, IST1, ITGB3BP, ITPA, JAK2, JAM3, JPH3, KANK3, KATNA1, KBTBD8, KCNA4, KCNA7, KCND1, KCND2, KCNG3, KCNH1, KCNIP4, KCNJ8, KCNMB1, KCNMB2, KCNN1, KCNN2, KCNQ3, KCNV1, KDELR1,
KDM4A, KDM8, KDR, KHDC1, KHDRBS2, KHK, KIAA0408, KIAA0825, KIAA1217, KIF19, KIF20B, KIF26B, KIFAP3, KIT, KLHL20, KLHL4, KLK4, KLK6, KLRC1, KNL1, KPLCE, KPNB1, KRR1, KRT19P2, KRT222,
KRT40, KRT5, KRT6A, KRT8, KRTAP13-3, KRTAP13-4, KRTAP15-1, KRTAP23-1, KRTAP24-1, KRTAP25-1, KRTCAP3, KSR2, KTI12, KTN1-AS1, L3MBTL4, LACTB, LAMA2, LAMA5, LAMC3, LBH, LCE1E, LCE2A, LCE2D, LCE3D, LCE3E,
LCE6A, LCN1, LCN8, LDAF1, LDAH, LDHB, LEAP2, LEO1, LGI2, LGR5, LHCGR, LHX9, LILRB5, LIMCH1, LIN7C, LINC00113, LINC00242, LINC00272, LINC00310, LINC00473, LINC00485, LINC00575, LINC00593, LINC00615, LINC01235,
LINC01433, LINC01549, LINC01555, LINC01558, LINC01630, LINC02872, LINC03042, LNPK, LOC100127983, LOC100128252, LOC100128811, LOC100129250, LOC100129427, LOC100129794, LOC100130348, LOC100130581, LOC100130673, LOC100130691, LOC100131067, LOC100131320, LOC100131496, LOC100132146, LOC100133315, LOC100169752, LOC100190938,
LOC100270804, LOC100271832, LOC100272217, LOC100287177, LOC100287846, LOC100288432, LOC100288814, LOC100288974, LOC100289361, LOC100289509, LOC100306975, LOC100505540, LOC100505659, LOC100506013, LOC100506207, LOC100506409, LOC100506474, LOC100506994, LOC100507240, LOC100507250, LOC100507391, LOC100507423, LOC100507462, LOC100507600, LOC148189,
LOC152217, LOC154872, LOC200726, LOC283299, LOC283392, LOC283553, LOC283683, LOC283888, LOC284578, LOC284801, LOC285456, LOC285540, LOC285954, LOC285965, LOC286059, LOC286135, LOC286189, LOC286467, LOC339298, LOC339926, LOC340074, LOC375295, LOC387646, LOC392232, LOC400456,
LOC401109, LOC440117, LOC440288, LOC440600, LOC441177, LOC442421, LOC494558, LOC641365, LOC643923, LOC644145, LOC645206, LOC646268, LOC646278, LOC646324, LOC727915, LOC728613, LOC728739, LOC729013, LOC729678, LOC729852, LOC730441, LOC80054, LOC91149, LOX, LPIN2,
LRATD1, LRG1, LRP1B, LRP2, LRRC25, LRRC34, LRRC37A5P, LRRC38, LRRC45, LRRC46, LRRC4C, LRRC59, LRRCC1, LRRN3, LRRTM1, LRRTM3, LUM, LUZP2, LVRN, LY6H, LY75, LY75-CD302, LY9, LYPD5, LYRM7,
LYRM9, LYSMD1, LYVE1, MACROD1, MACROH2A2, MAGED1, MAGT1, MAIP1, MALL, MAN2A2, MAP10, MAP1B, MAP1LC3B2, MAP3K14, MAP3K7CL, MAP6, MAP7D2, MAP9, MAPK13, MAPRE2, MATK, MATR3, MB, MBIP, MBNL1-AS1,
MCCC1, MCF2L2, MCMDC2, MCTP1, MDGA2, MDN1, MECOM, MED12L, MED23, MED28, MED6, MEFV, MEGF10, MEIOC, MEOX2, MERTK, MESP2, METAP1D, METTL14, MFAP1, MFAP5, MFSD2B, MGAT3, MGC16275, MGST3,
MICAL3, MICU3, MINPP1, MIOX, MIPEP, MIPOL1, MIR105-2, MIR1301, MIR1322, MIR1324, MIR152, MIR188, MIR1911, MIR2116, MIR218-1, MIR23A, MIR27A, MIR296, MIR29B1, MIR3143, MIR3150A, MIR3150B, MIR3189, MIR3193, MIR3200,
MIR3665, MIR3939, MIR4280, MIR4312, MIR4432, MIR4441, MIR4443, MIR4453, MIR4453HG, MIR4468, MIR4489, MIR4520-1, MIR4520-2, MIR4634, MIR4658, MIR4678, MIR4699, MIR4746, MIR4762, MIR489, MIR492, MIR532, MIR548AD, MIR548J, MIR623,
MIR631, MIR7-3HG, MIR935, MITD1, MIX23, MKS1, MLC1, MLLT10P1, MMP16, MMP24, MMRN1, MMUT, MNAT1, MNS1, MOGAT3, MORN2, MPV17L2, MRGPRE, MRPL10, MRPL11, MRPL13, MRPL3, MRPL30, MRPL33, MRPL37,
MRPL53, MRPS16, MRPS9, MRRF, MRS2, MS4A3, MSANTD3-TMEFF1, MSH4, MSLNL, MST1, MT1L, MTARC2, MTBP, MTCL1, MTF2, MTHFD2, MTMR7, MTX3, MUC15, MUC20, MUCL1, MUS81, MUSK, MYCNOS, MYH11,
MYRIP, MZT1, N4BP2L2, NAA38, NAALAD2, NAF1, NALF1, NAT16, NCAPD2, NCAPD3, NCAPG2, NCBP2, NCCRP1, NDFIP1, NDFIP2, NDNF, NDST4, NDUFA13, NDUFA5, NDUFAF7, NDUFB4, NDUFS4, NECAB1, NECTIN3, NEIL1,
NEIL3, NEK10, NEK2, NEK3, NGF, NGRN, NHLRC1, NIBAN1, NID2, NIF3L1, NIM1K, NIPSNAP3B, NIT1, NKAIN2, NKAPL, NKIRAS1, NKX6-1, NLRC4, NMBR, NME2, NME9, NMRK2, NMUR1, NOL4, NOL8,
NOP2, NOS1, NOSIP, NOTUM, NOVA1, NPBWR1, NPFFR1, NPL, NPPC, NPY, NPY2R, NPY5R, NQO1, NR1I3, NR2F2, NRAD1, NRG1, NRG2, NRK, NRROS, NRSN1, NRSN2, NRXN1, NSA2, NSFL1C,
NT5C2, NTRK3, NTS, NUDT16L2P, NUDT6, NUDT8, NUDT9, NUF2, NUP107, NUP205, NUP35, NUP54, NUP62CL, NUPR1, NWD1, NWD2, NXPH2, OASL, OBI1, OCIAD2, OCLN, ODAPH, ODC1, OGG1, OGT,
OPRM1, OR10H4, OR10P1, OR13C8, OR13J1, OR1B1, OR1J1, OR1J2, OR4D6, OR4F15, OR51V1, OR52B2, OR52N2, OR52N4, OR6B3, OR6C74, OR7E37P, OR9G1, OR9G9, ORC3, ORC5, OS9, OSR2, OTOP2, OXCT1,
OXGR1, P2RX3, P2RX5, P2RX5-TAX1BP3, P4HB, PABPC3, PACRGL, PACSIN1, PALM2AKAP2, PAPPA, PARM1, PARS2, PARVG, PATE1, PAX4, PCDH10, PCDH15, PCDH17, PCDHGA2, PCDHGA3, PCDHGA5, PCDHGA6, PCDHGA7, PCGF5, PCYT1B,
PDE10A, PDE1C, PDE3A, PDE4B, PDGFD, PDK4, PDP2, PDYN, PDZD9, PENK, PERM1, PES1, PEX1, PEX2, PEX5L, PF4V1, PFN3, PGC, PGGT1B, PGM5, PGPEP1, PGRMC2, PHAF1, PHF5A, PHGDH,
PHKG1, PHLDB2, PHLDB3, PHOSPHO2, PHOSPHO2-KLHL23, PHYHIPL, PI16, PIANP, PIBF1, PIERCE2, PIF1, PIGK, PIK3R4, PIR, PKHD1, PKHD1L1, PLAAT5, PLBD1, PLCB2, PLCD4, PLCH1, PLCXD1, PLEKHD1, PLEKHG7, PLEKHM3,
PLGRKT, PLIN1, PLPBP, PLPPR2, PLPPR4, PLPPR5, PLSCR1, PMPCB, PNISR, PNMA8B, PNO1, PNOC, PNPLA7, PNPO, POC5, PODNL1, POLE2, POLR1F, POLR3A, POMP, PON1, POPDC1-AS1, POU3F4, POU6F2, PPEF2,
PPIG, PPIH, PPME1, PPOX, PPP1R2C, PPP1R36, PPP1R3C, PPP3CA-DT, PPT1, PPY2P, PRAF2, PRDM16, PRDX2, PRECSIT, PREX1, PRIM2, PRKAA2, PRKAG3, PRKCG, PRMT5, PRNT, PROK2, PROP1, PRORSD1P, PRPF8,
PRR11, PRR18, PRR19, PRRC1, PRSS41, PRSS45P, PRSS48, PRXL2A, PSMA3-AS1, PSMA4, PSMC2, PSMC3IP, PSMD11, PSORS1C2, PTER, PTGDR, PTGER3, PTGR1, PTGR2, PTGS1, PTGS2, PTH2R, PTN, PTPN5, PTPRR,
PTPRU, PWWP3B, PXMP4, QNG1, QTRT2, RAB11A, RAB19, RAB3C, RAB6C, RAD21L1, RAD51C, RAD51D, RADIL, RADX, RAMP2, RAPGEF4, RARRES1, RARS1, RARS2, RASGEF1A, RASGEF1B, RASGRP1, RASGRP3, RASL11A, RBBP5,
RBIS, RBM14, RBM14-RBM4, RBM15, RBM3, RBM34, RBM43, RBM45, RBM47, RBM48, RBP7, RBPMS, RBSN, RCAN2, RCL1, RCOR2, RDH13, RDM1, REEP1, REEP6, REN, RERG, RFC5, RFPL2, RFX6,
RGS16, RGS22, RGS5, RGS7BP, RHBDL2, RHOJ, RIBC2, RIMKLA, RIMS1, RIOK2, RLN2, RNASE11, RNASE12, RND2, RNF121, RNF128, RNF13, RNF167, RNF180, RNF39, RNF41, RNFT1, RNU12, RNU4ATAC, ROCK1P1,
RPA2, RPGRIP1, RPGRIP1L, RPIA, RPL15, RPL24, RPL36A, RPL36A-HNRNPH2, RPL37, RPL37A, RPL7L1, RPP25, RPS13, RPS27, RPS27A, RPS3A, RPS6, RSAD2, RSPO4, RSRC1, RTN4RL1, RUBCN, RXRG, RYR3, S100A16,
S100A9, SAA3P, SAR1B, SARM1, SBSN, SCAND2P, SCAND3, SCARNA13, SCARNA27, SCFD2, SCG3, SCGB1A1, SCGB1D1, SCGB1D2, SCGB1D4, SCGN, SCIN, SCN1A, SCN7A, SCN9A, SCNN1B, SCTR, SDCBP, SDHAF1, SDHAP3,
SEC61G, SECISBP2L, SEL1L, SELENOV, SELL, SEMA3E, SEMA6D, SEMG2, SERHL2, SERPINA13P, SERPINB7, SERPINB9, SERPINB9P1, SERPINE1, SERPINI1, SETD9, SETDB2, SETMAR, SEZ6L, SF3B5, SFRP5, SFTPA2, SGIP1, SGK1, SGMS2,
SGPP2, SH2D1B, SH3BP5, SH3GL2, SH3GL3, SHC4, SHD, SHFL, SHISA2, SHISAL2A, SHTN1, SIX4, SIX6, SKA2, SKAP1, SKIC3, SLAIN1, SLC10A1, SLC10A3, SLC10A4, SLC10A7, SLC12A2-DT, SLC14A1, SLC16A14, SLC16A6,
SLC16A9, SLC18A1, SLC19A2, SLC19A3, SLC1A3, SLC1A4, SLC24A3, SLC25A11, SLC25A18, SLC25A24, SLC25A27, SLC27A2, SLC27A5, SLC2A10, SLC2A12, SLC2A13, SLC2A2, SLC30A10, SLC33A1, SLC35A5, SLC35B3, SLC35D3, SLC35D4, SLC35F1, SLC38A1,
SLC38A11, SLC38A4, SLC38A7, SLC40A1, SLC4A1AP, SLC4A4, SLC4A8, SLC5A5, SLC61A1, SLC68A1, SLC6A14, SLC6A4, SLC7A10, SLC7A11, SLC7A3, SLC9A2, SLC9A4, SLC9A5, SLC9A8, SLCO4C1, SLEAR, SLF1, SLIRP-OT1, SLIT2, SLN,
SLPI, SMARCD3, SMC1B, SMCO4, SMCP, SMG7-AS1, SNAP25, SNAPC1, SNAPC5, SNCAIP, SND1, SNHG4, SNHG6, SNORA16A, SNORA38, SNORA56, SNORA6, SNORA71E, SNORD139, SNORD15A, SNORD15B, SNORD29, SNORD30, SNORD43, SNORD58B,
SNORD74, SNORD82, SNORD83A, SNORD83B, SNRNP70, SNRPB2, SNRPD2P2, SNRPF, SNTB1, SNW1, SNX15, SNX16, SNX22, SOSTDC1, SOWAHA, SOX13, SP110, SP9, SPACA1, SPAG17, SPARCL1, SPATA7, SPATA9, SPATC1L, SPEF2,
SPHK1, SPMIP5, SPMIP8, SPNS1, SPON1, SPPL2A, SPR, SPRR1B, SPRY1, SPZ1, SRD5A2, SRGAP1, SRGAP3, SRP19, SRP54, SRSF1, SRSF12, SRSF7, SSBP1, SSTR1, SSTR3, ST18, ST6GAL1, ST6GALNAC1, ST7,
STAC, STAMBPL1, STARD13, STK3, STK32A, STK32B, STK38L, STOML2, STPG1, STPG2, STUM, STX16, STX16-NPEPL1, STXBP6, SUCLA2, SUCLG1, SULF2, SULT2A1, SULT4A1, SUPT7L, SVOP, SYBU, SYCP1, SYNDIG1, SYNJ2BP,
SYNJ2BP-COX16, SYNPO2, SYPL2, SYT13, SYT4, TAAR5, TACR1, TACR3, TAF11, TAF1A, TAF6, TAFA4, TAGLN, TARS1, TAS1R1, TAS2R38, TBC1D1, TBC1D19, TBC1D8B, TBCA, TBCCD1, TBL1X, TBXT, TCEAL1, TCEAL2,
TCEAL3, TCEAL5, TCEAL8, TCF23, TCF7, TCN2, TEKT1, TEKT3, TEKTL1, TENM2, TESC, TET1, TEX13B, TEX15, TEX9, TF, TFDP3, TFF1, TGOLN2, THBS4, THSD1P1, THSD7A, TICRR, TIGAR, TIGD7,
TIPE2, TIPIN, TLCD4-RWDD3, TLN2, TLR7, TM9SF2, TMA16, TMC3, TMED10P1, TMEM101, TMEM106B, TMEM109, TMEM132E, TMEM138, TMEM139, TMEM143, TMEM144, TMEM150C, TMEM163, TMEM168, TMEM170B, TMEM184C, TMEM213, TMEM216, TMEM229A,
TMEM242, TMEM248, TMEM25, TMEM266, TMEM35A, TMEM72, TMX1, TNFAIP8L2-SCNM1, TNFRSF10D, TNFRSF18, TNFRSF19, TNFSF10, TOMM7, TOMM70, TOR3A, TP53I3, TPD52L1, TPK1, TPM3, TRAF1, TRAF3IP3, TRANK1, TRAPPC6A, TRIAP1, TRIM2,
TRIM46, TRIM55, TRIM59, TRIP4, TRMT11, TRPA1, TRPC4, TRPC7, TRPM3, TRPM6, TRPM7, TSC1, TSFM, TSHZ2, TSPAN33, TSPEAR, TTC1, TTC21B, TTC29, TTC33, TTC39B, TUBB3, TUBGCP5, TXLNB, TXNDC12,
TXNDC2, TYW5, U2SURP, UBAC2-AS1, UBALD2, UBE2I, UBL7, UFSP2, UGGT2, UMPS, URAD, USF1, USP1, USP16, USP44, UTP3, UXS1, VCAN, VENTX, VESTAR, VPS41, VPS50, VPS72, VRK2, VSTM2L,
VTRNA1-3, VWA1, VWA5A, VWA8, VWDE, WBP1, WBP2NL, WDCP, WDR17, WDR3, WDR36, WDR45, WDR7, WDR72, WDR75, WDR89, WFDC6, WIF1, WNT10B, WNT2, WNT9B, WWOX, XAGE3, XKRX, XTBD1,
YARS2, YIPF4, YTHDC1, ZBBX, ZBED5, ZBP1, ZBTB5, ZBTB8B, ZC3H15, ZC3HAV1L, ZCCHC9, ZDBF2, ZDHHC15, ZDHHC23, ZDHHC9, ZFP69B, ZG16B, ZKSCAN8, ZMPSTE24, ZMYM5, ZMYND15, ZNF136, ZNF14, ZNF146, ZNF17,
ZNF215, ZNF226, ZNF232, ZNF284, ZNF300, ZNF300P1, ZNF334, ZNF350, ZNF385B, ZNF391, ZNF408, ZNF461, ZNF483, ZNF490, ZNF502, ZNF518A, ZNF546, ZNF569, ZNF571, ZNF573, ZNF575, ZNF577, ZNF620, ZNF622, ZNF644,
ZNF684, ZNF704, ZNF709, ZNF711, ZNF75A, ZNF77, ZNF770, ZNF772, ZNF780B, ZNF782, ZNF791, ZNF793, ZNF804A, ZNF804B, ZNF850, ZNF853, ZPBP, ZSCAN12, ZSCAN2, ZSCAN21, ZSCAN23, ZSCAN29, ZSWIM2, ZSWIM6

Gene set: EZH2 mammary epithelial cell hg19
